Viral_Mimori08_6genes
Homo sapiens, GeneSigDB

Table 2b Identification of upregulated genes in apoptotic esophageal cancer cells compared with non-apoptotic cells Apoptosis-associated genes. ?GenBank accession number. ?Average of four experiments (repeated experiments and duplicated genes in a chip) for each gene in Ad-FHIT is normalized by that in Ad-LacZ control. Expression ratio is calculated by TE4:TE2.

Tissue: Viral
Study organism: Human
Platform: Custom cDNA Array
Source paper: PMID 19120899, Table2b1

Genes (5):
DIABLO, CASP10, MBNL2, CASP8, BCL2
